Organism: Mus musculus
Source: Alliance of Genome Resources disease annotations
Evidence codes: IEA electronic annotation

Associated genes (5):
- Fgf2 (fibroblast growth factor 2): implicated via orthology, IEA based on FGF2 (Hsa)
- Pdgfa (platelet derived growth factor, alpha): marker via orthology, IEA based on Pdgfa (Rno)
- Mmp9 (matrix metallopeptidase 9): implicated via orthology, IEA based on MMP9 (Hsa)
- Icam1 (intercellular adhesion molecule 1): marker via orthology, IEA based on ICAM1 (Hsa)
- Pdgfra (platelet derived growth factor receptor, alpha polypeptide): marker via orthology, IEA based on Pdgfra (Rno)

Further genes annotated to more specific terms (8):
Fgfr2, Hif1a, Il10, Kdr, Mmp2, Pstpip1, Slc11a1, Vegfa

Disease: chronic ulcer of skin
An ULCER of the skin and underlying tissues.
Identifier: DOID:8549
Synonyms: callous ulcer; indolent ulcer; skin ulcer; skin ulcers
Parent terms: is a skin disease; is a Ulcer
Child terms with annotated genes: Buruli ulcer disease (1); ulcer of lower limbs (1); pyoderma gangrenosum (3); decubitus ulcer (5)
